Organism: Pseudomonas aeruginosa PAO1
Source: Gene Ontology annotations
Aspect: molecular function
Evidence codes: IBA biological aspect of ancestor; IDA direct assay; IEA electronic annotation

Genes annotated directly (2):
- PA2689 (hypothetical protein): enables, IDA PMID:30086222; IBA
- PA4968 (hypothetical protein): enables, IBA

Genes annotated directly: enables, IEA (20):
- PA3157 (acetyltransferase)
- plcH (hemolytic phospholipase C)
- estA (esterase)
- PA0822
- mttC (secretion protein MttC)
- PA4458 (hypothetical protein)
- plcN (non-hemolytic phospholipase C)
- PA2959 (hypothetical protein)
- PA3125 (hypothetical protein)
- PA1865 (Fanconi-associated nuclease)
- aruE (succinylglutamate desuccinylase)
- aceK (bifunctional isocitrate dehydrogenase kinase/phosphatase)
- PA5079 (D-tyrosyl-tRNA(Tyr) deacylase)
- PA3750 (hypothetical protein)
- PA0404 (Holliday junction resolvase)
- PA0891 (hypothetical protein)
- PA3464 (hypothetical protein)
- plcB (phospholipase C)
- PA3564 (hypothetical protein)
- PA4921 (hypothetical protein)

Further genes annotated to more specific terms (224):
chpB, sdsA1, mtnC, recD, PA4282, pchP, PA1433, PA2801, sbcB, pnp, dnaE, PA2098, pgpA, PA4830, PA2301, PA2803, xseB, PA0474, PA0968, PA0744, ptpA, rocR, PA3043, PA0861, phoA,
PA4172, PA3628, PA5371, pqqB, PA5547, PA2106, PA1813, PA5335, PA1012, uvrA, PA3753, PA2138, PA1143, bifA, PA2990, glpQ, spoT, rhlA, PA2693, PA1291, orn, ileS, mucR, PA5384, PA1575,
tesB, PA1831, fimX, PA1459, PA0574, cheZ, PA5185, rnd, PA4792, PA4672, valS, PA5519, PA2333, PA1907, PA0065, PA3693, PA1618, pilU, PA1841, rnr, PA1089, PA5177, PA0335, rocS1, PA3172,
leuS, PA0832, PA2352, PA2567, dnaQ, cheY, tesA, recJ, PA0688, PA0285, PA1878, rnhA, apaH, PA5017, PA3087, tpbA, PA5442, PA0810, PA0449, rnc, phnX, PA3586, estX, PA2452, PA3301,
PA1769, PA0730, rnpA, uvrC, PA3130, PA3886, PA0190, PA0669, PA4929, cca, PA4108, PA0431, PA1135, PA3200, PA5246, PA1239, ruvC, PA5484, xthA, PA0173, cheB3, polA, PA1874, PA3859, uvrB,
PA5364, pgl, PA3258, retS, pldA, atsA, PA5445, rne, PA3580, PA2200, sbcD, pqsE, fliN, pcaD, PA1785, rnt, PA0868, PA0368, dnaN, PA3462, PA5346, PA3818, PA1616, betC, phaD,
cpdA, PA5295, PA3741, cysQ, thrH, PA2974, recB, arr, PA0006, PA4960, lipC, gacS, PA1680, ppgL, rppH, PA2540, PA1280, rnhB, dgt, fimT, phoR, PA3727, PA1357, PA2133, PA5202,
proS, PA5089, PA3311, PA0575, PA0608, pppA, PA5329, PA2871, cdhB, polB, PA1621, lipA, alaS, PA4093, PA3232, glnD, PA1887, PA0172, PA0480, aruS, PA4781, surE, PA0308, PA0988, PA2572,
recC, crc, PA1782, rph, xseA, pagL, PA3829, morA, PA1593, PA3825, plpD, PA0099, stp1, PA3372, PA0957, fbp, PA2067, ligT, PA2449, PA3971, holB, relA, PA1594, PA4353

GO term: hydrolase activity, acting on ester bonds
Catalysis of the hydrolysis of any ester bond.
Identifier: GO:0016788
Synonyms: esterase activity
Parent terms: is a hydrolase activity
Child terms with annotated genes: exonuclease activity (32); sulfuric ester hydrolase activity (4); enterochelin esterase activity (1); excinuclease ABC activity (3); lipase activity (24); thiolester hydrolase activity (32); DNA endonuclease activity, producing 5'-phosphomonoesters (4); DNA endonuclease activity, producing 3'-phosphomonoesters (1); RNA endonuclease activity producing 5'-phosphomonoesters, hydrolytic mechanism (7); double-stranded RNA-specific ribonuclease activity (1); phosphoric ester hydrolase activity (105); flap endonuclease activity (1); carboxylic ester hydrolase activity (43)
